Organism: Homo sapiens
Source: GeneSigDB
Tissue: Stem Cell
Study organism: Human
Platform: affy_U133A
Source paper: PMID 18310505, TableS71

Genes (1278):
ABCC10, ABCD3, ABHD10, ABI1, ABI3BP, ACAT2, ACIN1, ACOT7, ACOT8, ACTL6A, ACTR2, ACTR3, ACTR5, ACTR6, ACYP1, ADAM10, ADAM12, ADAM9, ADAR, ADCY1, ADD3, ADNP, ADORA2B, AFG2B, AGGF1,
AHCY, AHDC1, AKAP10, AKAP8, AKAP8L, ALDH18A1, ALG6, ALMS1, AMACR, AMMECR1, AMPD2, ANKHD1, ANKMY2, ANKRD10, ANKRD27, ANKRD49, ANP32E, ANTXR1, AP1G1, AP1S1, AP1S2, AP2M1, AP3M2, AP3S1, AP5Z1,
APAF1, APBA3, APC, APEX2, APH1A, APOBEC3B, APP, APPBP2, APTX, ARF4, ARFGAP1, ARFGAP3, ARFGEF1, ARHGAP11A, ARHGEF10L, ARHGEF18, ARHGEF9, ARL15, ARL3, ARMC1, ARMC9, ARMCX2, ARMCX3, ARMCX5, ARMCX6,
ARNT, ASB1, ASCC3, ASF1B, ASPM, ATAD2, ATAD3A, ATF5, ATG12, ATG3, ATP13A1, ATP5MC1, ATP6AP2, ATP6V0B, ATP6V1G1, ATP7A, ATP8B2, AURKA, AURKB, B4GALT4, BACH2, BAG2, BANF1, BARD1, BAX,
BCL10, BET1, BGN, BICD1, BICD2, BIRC2, BIRC5, BLZF1, BMP2K, BRCA1, BRCA2, BRD8, BRF2, BRWD1, BSCL2, BTAF1, BTBD3, BTN3A3, BUB1, BUB1B, BUB3, C17orf75, C1D, C1orf174, C1orf54,
C2CD5, C5orf15, C6orf62, C9orf40, CA12, CABYR, CACTIN, CACYBP, CAD, CALM3, CALR, CALU, CANT1, CAPZA1, CAPZA2, CASK, CASP3, CASP6, CASP8AP2, CASP9, CBX1, CBX3, CCDC14, CCDC6, CCHCR1,
CCNA2, CCNB1, CCNB2, CCNE1, CCNE2, CCNF, CCNL2, CCNT2, CCT5, CCT6A, CCT8, CCZ1B, CD2BP2, CD47, CDC20, CDC23, CDC25B, CDC25C, CDC27, CDC42, CDC5L, CDC6, CDC7, CDCA3, CDCA4,
CDCA8, CDH2, CDK10, CDK2, CDK5, CDKN2A, CDKN3, CDS1, CDT1, CENPA, CENPE, CENPF, CENPS, CENPU, CEP15, CEP152, CEP170, CEP192, CEP43, CEP55, CEP57, CEP70, CEP76, CEP83, CETN3,
CHAF1A, CHD1L, CHD8, CHEK1, CHERP, CHIC2, CHMP5, CHST1, CIT, CITED1, CIZ1, CKAP2, CKAP4, CKAP5, CKS2, CLEC4A, CLGN, CLIC4, CLK2, CLPTM1, CLSTN1, CLTC, CMTM6, CNOT6, CNOT7,
CNOT9, CNTNAP1, CNTNAP2, COIL, COL13A1, COL16A1, COL1A1, COL1A2, COL21A1, COL3A1, COL6A1, COL6A2, COL6A3, COL7A1, COLGALT1, COMMD8, COPB2, COPG1, COPS3, COPS4, COPS7B, COPS8, COQ2, CPNE1, CPNE9,
CPOX, CRABP2, CROT, CSE1L, CSNK1G2, CSNK1G3, CSTF1, CSTF3, CSTPP1, CTPS2, CTTN, CUL7, CYBC1, DAP, DAPK3, DAXX, DBF4, DBN1, DCHS1, DCK, DCLRE1C, DCN, DCP2, DCPH1, DCTN3,
DCTN5, DDOST, DDX46, DDX49, DEK, DENND2B, DENR, DEPDC1, DFFB, DGCR2, DGCR8, DGUOK, DHFR, DHPS, DHX15, DHX29, DHX40, DHX8, DIABLO, DIAPH1, DIDO1, DIRAS3, DKC1, DLEU2, DLGAP4,
DMTF1, DMXL1, DNAJC10, DNAJC13, DNAJC16, DNAJC7, DNAJC9, DNM1, DNM2, DNMT1, DNMT3B, DOCK10, DOLPP1, DONSON, DPAGT1, DPM1, DPM2, DPY19L1, DPY19L4, DPYSL3, DTL, DTX2, DTYMK, DUS4L, DVL3,
DYNLT1, DYRK1A, DYRK2, DZIP1, E2F3, E2F8, EBP, ECT2, EDRF1, EEA1, EED, EEF1E1, EFNA4, EFS, EHMT2, EIF1AX, EIF2AK1, EIF2B5, EIF4E, EIF4E2, EIF4G3, EIPR1, ELF2, ELF4, ELMO2,
ELOVL2, ELOVL4, ELP1, EMC1, ENSA, ENTR1, EPHA7, EPHB2, EPHB3, EPM2AIP1, EPS15L1, ERBIN, ERCC3, ESM1, ESPL1, ETNK1, ETV1, ETV5, EVC, EVL, EXOSC10, EXOSC8, EXOSC9, EXTL2, EZH2,
FABP3, FAM106A, FAM111A, FANCE, FANCG, FANCL, FARP1, FBL, FBXL6, FBXO38, FBXO5, FCGR1A, FDPS, FEM1B, FEN1, FGD1, FGD6, FGFR1, FIBP, FIP1L1, FIRRM, FKBP10, FLCN, FMR1, FN1,
FOLH1, FOXM1, FSCN1, FTSJ1, FUBP1, FUS, FZD7, FZR1, G3BP2, GABPA, GAL3ST4, GALNT7, GANAB, GAPVD1, GART, GBA1, GBF1, GBP1, GDF11, GDI1, GEMIN2, GET3, GFUS, GGA1, GGA2,
GGH, GID8, GLMN, GLT8D1, GMDS, GMNN, GMPS, GNAI3, GNL1, GNPDA1, GOLGA2, GOLGA5, GOLPH3, GOLT1B, GON4L, GPHRA, GPR107, GPR161, GPSM2, GPX7, GRSF1, GRWD1, GSS, GTF2E1, GTF3C1,
GTPBP8, GTSE1, GUCY1A2, GUCY1B1, GUF1, H1-0, H2AX, H2AZ1, H2BC21, H2BC5, H2BC9, H4C8, HARS2, HDAC1, HDAC2, HDAC3, HDAC6, HDGF, HELLS, HGS, HIBADH, HMG20B, HMGB2, HMGB3, HMGN1,
HMGN2, HMGN3, HMGN4, HMMR, HOMER3, HOXA10, HOXA9, HPRT1, HS2ST1, HSF2, HSPA14, HSPA4, HSPA5, HSPBAP1, HSPH1, HTATSF1, IBTK, IFI44, IFT52, IFT81, IGF2BP3, IGHG1, IL13RA2, ILF2, ILF3,
INPPL1, INTS11, IPO9, IPPK, IRF3, ISG20L2, ITGA4, ITGB3BP, ITPA, JPT1, JRKL, JTB, KCNJ2, KCTD13, KCTD5, KCTD7, KDELR1, KDELR2, KHDC4, KHDRBS1, KHSRP, KIF11, KIF14, KIF15, KIF18A,
KIF20A, KIF23, KIF2C, KIF3A, KIF4A, KIFAP3, KLHL22, KLHL41, KLHL7, KLHL9, KNTC1, KPNA2, KPNB1, KRABD4, KREMEN2, KRIT1, KYNU, LAPTM4B, LARS2, LDLRAP1, LHX2, LIG1, LMAN1, LMAN2L, LMNB1,
LMNB2, LMO4, LRRC14, LRRC17, LRRC40, LRRC42, LRRC49, LSM2, LSM4, LSM5, LSM7, LTBP1, LUC7L2, LUZP1, LYPLA1, MACO1, MACROH2A1, MAD2L1, MAF, MAGED1, MAGED2, MAGED4, MAGEF1, MAGEH1, MAGOH,
MAML1, MAN1B1, MAP1B, MAP3K1, MAP3K7, MAP4K4, MAPK1, MAPK7, MAPKAPK5-AS1, MARCHF6, MARCKSL1, MAST2, MATR3, MAZ, MBD4, MCM10, MCM2, MCM3, MCM5, MCM6, MCM7, MCTS1, MDC1, MDK, ME2,
MEA1, MED8, MELK, MEMO1, METTL3, METTL4, MFAP2, MFN1, MGA, MGAT2, MGAT4B, MICB, MKI67, MLLT11, MMP1, MMP14, MNS1, MORC2, MORC3, MORF4L2, MPHOSPH9, MRE11, MRGBP, MRM2, MRPL13,
MRPL39, MRPL48, MRPL9, MRPS10, MRPS12, MRTFA, MSH2, MSH6, MTCL1, MTF2, MTFR1, MTMR11, MTMR2, MTMR4, MTMR6, MTO1, MTRF1, MTX1, MXRA5, MYBL1, MYCBP, MYDGF, MYLIP, MYNN, MYO9B,
NAP1L1, NARF, NASP, NAV2, NBPF1, NCBP1, NCK1, NCOA6, NDC1, NDE1, NDRG3, NECAP2, NEIL3, NEK2, NELFE, NETO2, NF1, NFATC2IP, NFKBIE, NFYA, NGLY1, NIPBL, NMU, NOC2L, NOL11,
NOL8, NOMO2, NOMO3, NONO, NPAS2, NPAT, NPM3, NR2C1, NREP, NSD2, NSF, NSUN3, NSUN5, NUCB2, NUDT1, NUP155, NUP160, NUP205, NUP42, NUP43, NUP62, NUP85, NUSAP1, NXT2, OAZ1,
OFD1, OGG1, OIP5, OLFML2B, OSBPL11, OSBPL3, OSGEP, OTUD3, OXSM, P3H1, P4HB, PABPN1, PAF1, PAFAH1B3, PAGR1, PAICS, PAK4, PANK2, PANK4, PAQR3, PARP2, PARPBP, PAX6, PAXIP1, PBK,
PBX2, PCDHGA11, PCLAF, PCMT1, PCNA, PCNP, PCNT, PCNX4, PCOLCE, PDCD5, PDCD6, PDCL, PDE6D, PDIA4, PDSS1, PDSS2, PEG10, PEX1, PEX3, PEX6, PFDN4, PFDN6, PGAP1, PGF, PHACTR4,
PHF20L1, PHF21A, PHF8, PHTF2, PIAS3, PIAS4, PIGA, PIGC, PIGK, PIGN, PIK3C3, PIMREG, PIN4, PIP5K1A, PKN2, PKNOX1, PLAAT4, PLEKHO1, PLK1, PLK4, PLOD1, PLOD3, PLXDC1, PLXNA3, PLXNC1,
PNMA2, PNN, POFUT2, POGLUT2, POGZ, POLB, POLD1, POLD2, POLD3, POLE2, POLE3, POLG2, POLQ, POLR2B, POLR2H, POLR3D, POLR3F, POLR3K, POP4, POP7, POT1, PPARD, PPAT, PPIB, PPIC,
PPIH, PPP1R10, PPP1R12A, PPP1R3C, PPP1R8, PPP3CA, PPP4R2, PPT1, PQBP1, PRAF2, PRC1, PRCC, PREPL, PRIM1, PRKAA1, PRKCSH, PRKDC, PRMT3, PRND, PRORP, PRP4K, PRPF3, PRPF31, PRPF39, PRPF4,
PRPF40A, PRPS2, PRPSAP2, PRUNE1, PSD3, PSENEN, PSIP1, PSMA4, PSMA5, PSMB2, PSMB4, PSMB7, PSMC2, PSMC3IP, PSMC4, PSMD10, PSMD13, PSME2, PSME4, PSRC1, PTBP1, PTBP2, PTK7, PTPA, PTTG1,
PYCR1, QTRT2, RAB13, RAB15, RAB23, RAB5C, RAB8B, RABEP2, RABGAP1L, RABL6, RACGAP1, RAD1, RAD51, RAD51AP1, RAD51C, RAD54B, RAD9A, RAE1, RAI14, RALA, RALGPS1, RALY, RANBP17, RANBP6, RAP2B,
RAP2C, RAPGEF6, RARS1, RB1CC1, RBBP4, RBBP6, RBBP7, RBBP8, RBM10, RBM12B, RBM22, RBM4B, RBM8A, RCC1, RCN2, RCN3, RDH14, RECQL, REEP4, RER1, RFC2, RFC3, RFC4, RFC5, RFK,
RFWD3, RFXANK, RIF1, RINT1, RITA1, RNASEH2A, RNF111, RNF130, RNF170, RNF24, RNF5, RNF8, RNGTT, RNMT, RP2, RPA1, RPA2, RPE, RPL31, RPN1, RPN2, RPP40, RPS21, RPS6KB1, RRBP1,
RRM1, RRM2, RSRC1, RSRP1, RUFY3, RUNX1, RUSC1, RUVBL1, S100PBP, SAC3D1, SACS, SAE1, SAFB, SAFB2, SALL1, SAP130, SAP30, SART3, SCAMP1, SCAMP3, SCAMP4, SCFD1, SCG2, SCML1, SCNM1,
SDC1, SEC23B, SEC24D, SEC61A1, SEC61A2, SEC61B, SEC61G, SECISBP2, SEM1, SEPTIN8, SEPTIN9, SERF1A, SERP1, SERPINB3, SERPINE2, SET, SETD4, SETDB1, SF3A3, SF3B4, SFMBT1, SFN, SFXN1, SH3BGRL3, SH3GL1,
SH3GL2, SH3PXD2A, SHCBP1, SHOX2, SHQ1, SIPA1L3, SKP2, SLC11A2, SLC25A13, SLC25A17, SLC25A24, SLC30A5, SLC30A9, SLC33A1, SLC35A2, SLC35B1, SLC35D1, SLC39A6, SLC39A7, SLC4A7, SLC9A1, SLC9A6, SMAD4, SMARCA4, SMARCC1,
SMCHD1, SMG5, SMG8, SMNDC1, SMO, SMOX, SMS, SMURF2, SNAI2, SNRPA1, SNRPD1, SNRPG, SNX1, SNX24, SNX27, SNX4, SNX7, SOAT1, SOCS6, SOX11, SOX9, SP3, SPAG5, SPAST, SPATA6,
SPATS2, SPIDR, SQLE, SRD5A1, SRP19, SRP54, SRP72, SRPK1, SRPRB, SRRM1, SS18L1, SS18L2, SSBP2, SSR1, SSR2, SSRP1, SSX2IP, ST6GALNAC4, ST6GALNAC5, STAG2, STAG3, STAU1, STIL, STK32B, STMN1,
STRA13, STT3A, STXBP3, SUB1, SUCO, SULT1C2, SUMO2, SUMO4, SUPT20H, SUPT4H1, SUPT5H, SUZ12, SUZ12P1, SYCP1, SYCP2, SYMPK, SYNJ1, SYT11, TACC3, TAF11, TAF2, TAF4, TAF5, TAF6, TARDBP,
TASOR2, TATDN2, TAX1BP1, TBC1D31, TBL2, TCEAL9, TCF12, TCF3, TDG, TDO2, TEFM, TEX10, TFDP1, TFPT, TGFB1, THOC1, THOC2, THUMPD1, TIA1, TIAL1, TIAM1, TICAM2, TIMELESS, TIMM13, TIMM44,
TIPRL, TJAP1, TK1, TLK2, TMCO1, TMED3, TMED7, TMED9, TMEFF1, TMEM106B, TMEM131, TMEM14A, TMEM258, TMEM259, TMEM33, TMEM38B, TMEM39A, TMEM45A, TMEM51, TMEM97, TMF1, TMPO, TNKS2, TNPO2, TOMM70,
TOP2A, TOP2B, TOP3A, TOPBP1, TOR3A, TP53BP1, TPM4, TPP2, TPST1, TPX2, TRAM1, TRAPPC2, TRIM23, TRIM24, TRIM28, TRIM37, TRIM38, TRIM52, TRIO, TRIP13, TRIT1, TRMT13, TRMT5, TRMU, TRO,
TROAP, TRPC1, TRRAP, TSPYL4, TTF1, TTK, TTLL5, TUBB, TUBG1, TUFT1, TUSC3, TUT4, TUT7, TXLNA, TXNL1, TYK2, TYMS, U2AF2, UBE2A, UBE2C, UBE2S, UBE2V2, UBE2Z, UBL5, UBP1,
UBQLN2, UFD1, ULK2, UPF3B, URI1, UROD, USP1, USP11, USP39, USP48, USP9X, VANGL1, VBP1, VDAC3, VGLL4, VRK1, WDHD1, WDR1, WDR4, WDR55, WDR6, WDR62, WDR70, WNT5B, XPNPEP1,
XPO1, XPO7, XRCC1, XRCC2, YEATS2, YKT6, YTHDC2, YTHDF1, YTHDF2, YWHAQ, YY1, YY1AP1, ZBTB11, ZBTB24, ZBTB35, ZBTB5, ZCCHC10, ZDHHC13, ZDHHC6, ZFP30, ZFP37, ZFR, ZFYVE16, ZIC1, ZKSCAN7,
ZMPSTE24, ZMYM1, ZMYM4, ZNF12, ZNF133, ZNF146, ZNF180, ZNF184, ZNF189, ZNF20, ZNF200, ZNF211, ZNF217, ZNF222, ZNF223, ZNF224, ZNF226, ZNF227, ZNF236, ZNF248, ZNF267, ZNF273, ZNF287, ZNF292, ZNF302,
ZNF318, ZNF322, ZNF329, ZNF345, ZNF43, ZNF432, ZNF443, ZNF451, ZNF500, ZNF506, ZNF529, ZNF532, ZNF551, ZNF571, ZNF573, ZNF587, ZNF606, ZNF623, ZNF74, ZNF83, ZNF84, ZNF93, ZNG1B, ZSCAN26, ZSCAN9,
ZWILCH, ZWINT, ZZZ3

Signature: StemCell_Matushansky08_1453genes
Supplemental Table 7 (pathways represented by genes overexpressed in dedifferentiated liposarcomas versus normal fat after excluding markers of differentiation genes)
